Relations of Homo sapiens PPP2R5A in curated interaction databases, through Pathway Commons

PPP2R5A interacts with ABRAXAS2 (BioGRID) [PMID 26186194, 28514442]; AGA (BioGRID) [PMID 26186194]; AGPAT1 (BioGRID) [PMID 33961781]; ALB (BioGRID) [PMID 15174051]; ALDH2 (BioGRID) [PMID 26186194, 28514442]; ALDH3A1 (BioGRID) [PMID 28514442]; APC (BioGRID/HPRD) [PMID 10092233, 11585828]; APOD (BioGRID) [PMID 33961781]; APP (IntAct) [PMID 32814053]; ARHGEF2 (IntAct/BioGRID) [PMID 24525234, 33961781]; ARL2BP (BioGRID) [PMID 33961781]; ASCC1 (BioGRID) [PMID 26186194, 28514442, 33961781]; AXIN1 (IntAct/BioGRID) [PMID 11297546, 19131971, 33961781]; AXIN2 (IntAct/BioGRID) [PMID 32296183]; AZGP1 (BioGRID) [PMID 33961781]; BCL2 (BioGRID/HPRD) [PMID 11929874]; BEST1 (HPRD) [PMID 12058047]; BRAP (BioGRID) [PMID 35831314]; BRD1 (BioGRID) [PMID 31753913]; BRF1 (BioGRID) [PMID 30413534]; BTF3 (BioGRID) [PMID 33644029]; BTRC (BioGRID) [PMID 36199071]; BUB1B (IntAct/BioGRID) [PMID 23345399, 26811472, 37219487]; C18orf21 (BioGRID) [PMID 33961781]; C1orf21 (IntAct/BioGRID) [PMID 32296183, 33961781].
PPP2R5A interacts with C9orf78 (BioGRID) [PMID 35241646]; CA8 (BioGRID) [PMID 26186194, 28514442, 33961781]; CALCOCO2 (BioGRID) [PMID 33545068]; CBX5 (IntAct/BioGRID) [PMID 20562864]; CCDC51 (BioGRID) [PMID 26186194]; CCDC6 (BioGRID) [PMID 35384245]; CCNA2 (BioGRID) [PMID 33961781]; CCR1 (BioGRID) [PMID 33961781]; CDC20 (BioGRID) [PMID 23345399, 26811472]; CDC27 (BioGRID) [PMID 26811472]; CDCA2 (IntAct) [PMID 37219487]; CDK15 (BioGRID) [PMID 28514442, 33961781]; CDK17 (BioGRID) [PMID 33961781]; CERS3 (BioGRID) [PMID 33961781]; CFH (BioGRID) [PMID 34943047]; CHEK2 (IntAct/BioGRID/HPRD) [PMID 15380617, 37219487]; CIR1 (BioGRID) [PMID 33961781]; CRYAA (BioGRID) [PMID 24453475]; CRYBG1 (BioGRID) [PMID 33961781]; CSNK1A1 (HPRD) [PMID 12062430]; CSNK2A2 (BioGRID) [PMID 35271311]; CTLA4 (BioGRID/HPRD) [PMID 11994459]; CTNNB1 (BioGRID) [PMID 35831314]; CUL7 (BioGRID) [PMID 24711643]; CYLD (BioGRID) [PMID 27591049].
PPP2R5A interacts with CYP3A5 (BioGRID) [PMID 28514442, 33961781]; DAPK1 (BioGRID) [PMID 20220139]; DDHD2 (BioGRID) [PMID 33961781]; DDX19B (BioGRID) [PMID 26186194, 28514442]; DDX31 (BioGRID) [PMID 28514442, 33961781]; DDX39B (BioGRID) [PMID 32989256]; DDX3X (BioGRID) [PMID 35831314]; DZIP1 (IntAct/BioGRID) [PMID 21878643, 32296183]; E2F6 (BioGRID) [PMID 33961781]; EBF2 (BioGRID) [PMID 33961781]; EDC3 (BioGRID) [PMID 33961781]; EED (BioGRID) [PMID 24457600]; EEF1A2 (BioGRID) [PMID 33961781]; EGFL8 (BioGRID) [PMID 33961781]; EGFR (BioGRID) [PMID 23956138]; EIF2AK2 (BioGRID/HPRD) [PMID 10866685, 15229216]; EMC4 (BioGRID) [PMID 33961781]; ENC1 (BioGRID) [PMID 33961781]; EP300 (BioGRID) [PMID 33742100]; EPHA1 (IntAct) [PMID 31413325]; ERGIC2 (BioGRID) [PMID 33961781]; ERGIC3 (BioGRID) [PMID 33961781]; ERICH4 (IntAct/BioGRID) [PMID 32296183]; ESPL1 (BioGRID) [PMID 24781523]; FAAP20 (BioGRID) [PMID 30789902].
PPP2R5A interacts with FAM13A (BioGRID) [PMID 33961781]; FAM43A (IntAct/BioGRID) [PMID 26186194, 28514442, 33961781]; FANCD2 (BioGRID) [PMID 31180492]; FCGR3B (BioGRID) [PMID 10917521]; FMR1 (IntAct) [PMID 31413325]; FNDC1 (BioGRID) [PMID 33961781]; FNDC5 (BioGRID) [PMID 33961781]; FOXO1 (BioGRID) [PMID 36964488]; FRAS1 (BioGRID) [PMID 33961781]; FUNDC2 (BioGRID) [PMID 33961781]; GABPA (BioGRID) [PMID 33961781]; GDPD1 (BioGRID) [PMID 26186194, 28514442]; GNG8 (BioGRID) [PMID 33961781]; GNL3 (IntAct/BioGRID/HPRD) [PMID 16097049]; GOT1 (BioGRID) [PMID 33961781]; GPR141 (BioGRID) [PMID 33961781]; H2BC9 (BioGRID) [PMID 30021884]; HCN1 (BioGRID) [PMID 33961781]; HSD17B10 (BioGRID) [PMID 26186194, 28514442]; HSF1 (BioGRID) [PMID 36339263]; ICE2 (BioGRID) [PMID 26186194]; IFNA4 (BioGRID) [PMID 33961781]; IKZF1 (BioGRID) [PMID 35583604]; IKZF3 (BioGRID) [PMID 35583604]; IQCB1 (BioGRID) [PMID 21565611].
PPP2R5A interacts with ITFG1 (BioGRID) [PMID 25437307]; ITGB7 (BioGRID) [PMID 33961781]; ITLN2 (BioGRID) [PMID 33961781]; JAK2 (HPRD) [PMID 8702385]; KLHL14 (BioGRID) [PMID 33961781]; KLK10 (BioGRID) [PMID 33961781]; KNDC1 (BioGRID) [PMID 33961781]; KSR1 (IntAct) [PMID 24525234]; KYAT1 (BioGRID) [PMID 33961781]; LOXL2 (BioGRID) [PMID 31409639]; LRRC10 (BioGRID) [PMID 33961781]; MAP3K3 (IntAct) [PMID 16407301]; MAPT (HPRD) [PMID 12435421]; MATN2 (BioGRID) [PMID 33961781]; MBNL1 (BioGRID) [PMID 33961781]; MCM2 (BioGRID) [PMID 25963833]; METTL14 (BioGRID) [PMID 29507755]; METTL3 (BioGRID) [PMID 29507755]; MICU3 (BioGRID) [PMID 33961781]; MKI67 (BioGRID) [PMID 26949251]; MORF4L1 (BioGRID) [PMID 33961781]; MOS (IntAct/BioGRID) [PMID 26186194, 28514442, 32296183, 32707033]; MTCL1 (BioGRID) [PMID 33961781]; MTCL2 (BioGRID) [PMID 33961781]; MTCL3 (BioGRID) [PMID 33961781].
PPP2R5A interacts with MYC (IntAct/BioGRID) [PMID 19131971, 29467282]; MYCN (BioGRID) [PMID 35013218]; NEFM (BioGRID) [PMID 33961781]; NEK1 (BioGRID/HPRD) [PMID 14690447]; NHLRC2 (BioGRID) [PMID 31594818]; NHSL1 (BioGRID) [PMID 33961781]; NINL (BioGRID) [PMID 26485645]; NOS3 (HPRD) [PMID 12501214]; NRSN1 (BioGRID) [PMID 33961781]; OBSL1 (BioGRID) [PMID 24711643]; ONECUT1 (BIND) [PMID 14988562]; OR2A4 (BioGRID) [PMID 33961781]; P2RX6 (BioGRID) [PMID 33961781]; PCGF5 (BioGRID) [PMID 27705803]; PCM1 (BioGRID) [PMID 35384245]; PDE4DIP (BioGRID) [PMID 28514442, 33961781]; PDE6D (BioGRID) [PMID 33961781]; PDS5B (BioGRID) [PMID 31010829]; PHB1 (BioGRID) [PMID 19725029]; PHF11 (BioGRID) [PMID 33961781]; PHGDH (BioGRID) [PMID 36147463]; PIGT (BioGRID) [PMID 33961781]; PIK3CA (BioGRID) [PMID 34591612]; PINK1 (BioGRID) [PMID 33961781]; PLEKHA4 (BioGRID) [PMID 31091453].
PPP2R5A interacts with PLEKHA5 (BioGRID) [PMID 33961781]; POTEF (BioGRID) [PMID 33961781]; PPFIA1 (IntAct/BioGRID) [PMID 32296183]; PPME1 (BioGRID) [PMID 33961781]; PPP2CA (IntAct/BioGRID) [PMID 7592815, 8703017, 18782753, 20220139, 26344197, 26496610 and 6 more]; PPP2CB (IntAct/BioGRID) [PMID 26186194, 27880917, 28514442, 33961781]; PPP2R1A (IntAct/BioGRID/HPRD) [PMID 11856313, 12370081, 17245430, 18782753, 20220139, 26344197 and 4 more]; PPP2R1B (IntAct/BioGRID) [PMID 8703017, 12370081, 17540176, 18782753, 33961781]; PPP2R2A (BioGRID) [PMID 35831314]; PPP2R2B (BioGRID) [PMID 33961781]; PPP2R2D (BioGRID) [PMID 20220139]; PPP2R5B (BioGRID/HPRD) [PMID 8703017, 33961781]; PPP2R5C (BioGRID/HPRD) [PMID 8703017, 11929880, 23345399, 33961781, 35831314]; PPP2R5D (IntAct/BioGRID/HPRD) [PMID 8703017, 16541025, 26344197, 33961781]; PPP2R5E (BioGRID/HPRD) [PMID 8703017, 33961781, 35831314]; PRKN (BioGRID) [PMID 24244333, 35256949]; PRPF8 (BioGRID) [PMID 28515276]; PRR14 (IntAct/BioGRID) [PMID 28514442, 33961781]; PTDSS1 (BioGRID) [PMID 33961781]; PTPA (HPRD) [PMID 8703017]; PTTG1 (BioGRID) [PMID 24781523]; RANGAP1 (IntAct/BioGRID) [PMID 30021884]; RBM24 (BioGRID) [PMID 26186194]; RET (BioGRID) [PMID 35384245]; RHBDD1 (BioGRID) [PMID 33961781].
PPP2R5A interacts with RIPPLY3 (BioGRID) [PMID 33961781]; RNF115 (BioGRID) [PMID 33961781]; RNF208 (BioGRID) [PMID 31862882]; RNF41 (BioGRID) [PMID 33961781]; RNF8 (BioGRID) [PMID 35831895]; SARAF (BioGRID) [PMID 33961781]; SCGB1D1 (BioGRID) [PMID 33961781]; SET (IntAct) [PMID 17245428]; SFXN4 (BioGRID) [PMID 33961781]; SGO1 (IntAct/BioGRID/HPRD) [PMID 16541024, 16541025, 23901111, 33961781]; SGO2 (IntAct/BioGRID) [PMID 16541025, 33961781]; SHC1 (BioGRID/HPRD) [PMID 11884620, 19380743]; SHFL (IntAct/BioGRID) [PMID 32296183]; SLC25A6 (BioGRID) [PMID 33961781]; SLFN11 (BioGRID) [PMID 33536335]; SLK (BioGRID) [PMID 35831314]; SMIM8 (BioGRID) [PMID 33961781]; SNRNP70 (BioGRID) [PMID 29802200]; SNRPC (BioGRID) [PMID 35271311]; SNX27 (BioGRID) [PMID 28514442]; SP110 (BioGRID) [PMID 31753913]; SPOP (BioGRID) [PMID 32905556]; SPRED1 (IntAct) [PMID 32814053]; SPRTN (BioGRID) [PMID 33567341]; SRRT (BioGRID) [PMID 33961781].
PPP2R5A interacts with SRSF11 (BioGRID) [PMID 35831314]; SSBP2 (BioGRID) [PMID 33961781]; SSUH2 (BioGRID) [PMID 33961781]; ST6GALNAC6 (BioGRID) [PMID 33961781]; STX17 (BioGRID) [PMID 33961781]; SUSD3 (BioGRID) [PMID 26186194, 28514442, 33961781]; TADA2A (BioGRID) [PMID 33961781]; TANK (BioGRID) [PMID 30561431]; TAX1BP1 (BioGRID) [PMID 33545068]; TBC1D22B (BioGRID) [PMID 28514442]; TFG (BioGRID) [PMID 26186194, 28514442, 35831314]; TLX1 (DIP) [PMID 9009195]; TMPO (BioGRID) [PMID 28902428]; TNNT2 (IntAct/BioGRID) [PMID 32296183]; TP63 (HPRD) [PMID 12086851]; TRAF2 (BioGRID) [PMID 30561431]; TRIM21 (BioGRID) [PMID 17400754, 25416956, 30796180]; TRIM25 (BioGRID) [PMID 29117863]; TRIM6 (BioGRID) [PMID 31992359]; TRIM67 (BioGRID) [PMID 36215168]; UBE2S (BioGRID) [PMID 26811472]; UBE2U (BioGRID) [PMID 33961781]; UCHL1 (BioGRID) [PMID 32120844]; UCHL5 (BioGRID) [PMID 21800051]; UGT1A10 (BioGRID) [PMID 26186194, 28514442].
PPP2R5A interacts with UPK1A (BioGRID) [PMID 33961781]; UPP1 (BioGRID) [PMID 33961781]; USHBP1 (IntAct/BioGRID) [PMID 32296183]; USP11 (BioGRID) [PMID 33567341]; USP15 (BioGRID) [PMID 33961781]; USP7 (BioGRID) [PMID 36243803]; VCAM1 (BioGRID) [PMID 19738201]; VIM (BioGRID) [PMID 35831314]; VIRMA (BioGRID) [PMID 29507755]; WNT3A (IntAct/BioGRID) [PMID 26186194, 28514442, 33961781]; WTAP (BioGRID) [PMID 29507755]; YWHAE (BioGRID) [PMID 19608861]; YWHAG (BioGRID) [PMID 35271311]; YWHAQ (BioGRID) [PMID 33961781]; ZC3HC1 (BioGRID) [PMID 33961781]; ZFP36L2 (BioGRID) [PMID 29449217]; ZFPL1 (BioGRID) [PMID 33961781]; ZNF354C (BioGRID) [PMID 28514442]; ZNF598 (BioGRID) [PMID 28685749]; ZSCAN20 (BioGRID) [PMID 26186194, 28514442].
PPP2R5A is in a complex with AXIN1 (CORUM) [PMID 11818547]; CTNNB1 (CORUM) [PMID 11818547]; GSK3B (CORUM) [PMID 11818547].